response to activity
Rattus norvegicus, Gene Ontology annotations

Any process that results in a change in state or activity of a cell or an organism (in terms of movement, secretion, enzyme production, gene expression, etc.) as a result of an activity stimulus.

Identifier: GO:0014823
Parent terms: is a response to stimulus
Child terms with annotated genes: response to muscle activity (68)
Aspect: biological process
Evidence codes: IDA direct assay; IEA electronic annotation; IEP expression pattern; ISO sequence orthology; ISS sequence or structural similarity

Genes annotated directly (107):
- Hnrnpk (heterogeneous nuclear ribonucleoprotein K): involved in, IEP PMID:18230368
- Cd36 (CD36 molecule): involved in, IEP PMID:17374701
- Gsk3b (glycogen synthase kinase 3 beta): involved in, IEP PMID:22252247
- Edn1 (endothelin 1): involved in, IEP PMID:15838345
- Gclc (glutamate-cysteine ligase, catalytic subunit): involved in, IEP PMID:20018823
- Tnf (tumor necrosis factor): involved in, IEP PMID:20007518
- Mas1 (MAS1 proto-oncogene, G protein-coupled receptor): involved in, IEP PMID:18448664
- Hdac5 (histone deacetylase 5): involved in, IEP PMID:21198979
- Sult1a1 (sulfotransferase family 1A member 1): involved in, IEP PMID:15351727
- Dbn1 (drebrin 1): involved in, IEP PMID:21262320
- Ptn (pleiotrophin): involved in, IEP PMID:21688311
- Dnmt3b (DNA methyltransferase 3 beta): involved in, IEP PMID:23201423
- Th (tyrosine hydroxylase): involved in, IEP PMID:21276429
- Pik3ca (phosphatidylinositol-4,5-bisphosphate 3-kinase, catalytic subunit alpha): involved in, IEP PMID:23812090
- Ak1 (adenylate kinase 1): involved in, IEP PMID:17002673
- Bnip1 (BCL2 interacting protein 1): involved in, IEP PMID:12714334
- Itgb1 (integrin subunit beta 1): involved in, IEP PMID:18378961; IEA
- Drd1 (dopamine receptor D1): involved in, IEP PMID:19759268
- Fos (Fos proto-oncogene, AP-1 transcription factor subunit): involved in, IEP PMID:24286756
- Itgb3 (integrin subunit beta 3): involved in, IEP PMID:12654355
- L1cam (L1 cell adhesion molecule): involved in, IEP PMID:12499861
- Tph2 (tryptophan hydroxylase 2): involved in, IEP PMID:17595225
- Ctnnb1 (catenin beta 1): involved in, IEP PMID:22252247
- Ppard (peroxisome proliferator-activated receptor delta): involved in, IEP PMID:20233940
- LOC134486712 (platelet glycoprotein 4-like): involved in, IEP PMID:17374701
- Fn1 (fibronectin 1): involved in, IEP PMID:23383330; IEA
- Cbl (Cbl proto-oncogene): involved in, IEP PMID:18502271
- Il10 (interleukin 10): involved in, IEP PMID:19424714
- Nr3c1 (nuclear receptor subfamily 3, group C, member 1): involved in, IEP PMID:17557067
- Mtor (mechanistic target of rapamycin kinase): involved in, IEP PMID:28536139
- Gpam (glycerol-3-phosphate acyltransferase, mitochondrial): involved in, IDA PMID:16234267
- Sod2 (superoxide dismutase 2): acts upstream of or within, ISO | involved in, IEP PMID:19297546; IEA
- Ireb2 (iron responsive element binding protein 2): involved in, IEP PMID:24184442
- Cxcr4 (C-X-C motif chemokine receptor 4): involved in, IEP PMID:22140095
- Angpt2 (angiopoietin 2): involved in, IEP PMID:18342145
- Esr2 (estrogen receptor 2): involved in, IEP PMID:18516675
- Hadh (hydroxyacyl-CoA dehydrogenase): involved in, IDA PMID:8231758
- Pten (phosphatase and tensin homolog): involved in, IEP PMID:23812090
- Prkdc (protein kinase, DNA-activated, catalytic subunit): involved in, IEP PMID:21622964
- Cab39 (calcium binding protein 39): involved in, IEP PMID:15292028
- Hsf1 (heat shock transcription factor 1): involved in, IEP PMID:25202991
- Hif1a (hypoxia inducible factor 1 subunit alpha): involved in, IEP PMID:19913571
- Ncam1 (neural cell adhesion molecule 1): involved in, IEP PMID:12499861
- Bglap (bone gamma-carboxyglutamate protein): involved in, IEP PMID:20029737
- Gsr (glutathione-disulfide reductase): involved in, IEP PMID:21621560
- Creb1 (cAMP responsive element binding protein 1): involved in, IEP PMID:25031400
- Cyba (cytochrome b-245 alpha chain): involved in, IEP PMID:23905384
- Star (steroidogenic acute regulatory protein): involved in, IEP PMID:20393161
- Cdk1 (cyclin-dependent kinase 1): involved in, IEP PMID:16826023
- Rarres2 (retinoic acid receptor responder 2): involved in, IEP PMID:30873215
- Irs1 (insulin receptor substrate 1): involved in, IEP PMID:22015326
- Bdnf (brain-derived neurotrophic factor): involved in, IEP PMID:15199375
- Lep (leptin): involved in, IEP PMID:23178146
- Flt1 (Fms related receptor tyrosine kinase 1): involved in, IEP PMID:16617130
- Ucp3 (uncoupling protein 3): involved in, IEP PMID:18977294
- Fgf21 (fibroblast growth factor 21): involved in, IEP PMID:22891896
- Ncf2 (neutrophil cytosolic factor 2): involved in, IEP PMID:17310390
- Uqcrc1 (ubiquinol-cytochrome c reductase core protein 1): involved in, IEP PMID:18455160
- Hspd1 (heat shock protein family D (Hsp60) member 1): involved in, IEP PMID:19017295
- Bmp6 (bone morphogenetic protein 6): involved in, IEP PMID:23198877
- Col4a2 (collagen type IV alpha 2 chain): involved in, IEP PMID:28803135
- Stk11 (serine/threonine kinase 11): involved in, IEP PMID:15292028
- Gclm (glutamate cysteine ligase, modifier subunit): involved in, IEP PMID:20018823
- Adipoq (adiponectin, C1Q and collagen domain containing): involved in, IEP PMID:21291933
- Ccl5 (C-C motif chemokine ligand 5): involved in, IEP PMID:18464247
- Nos3 (nitric oxide synthase 3): involved in, IEP PMID:19793134; IEA
- Sorbs1 (sorbin and SH3 domain containing 1): involved in, IEP PMID:18502271
- Slc4a1 (solute carrier family 4 member 1 (Diego blood group)): involved in, IDA PMID:24289085
- Phox2b (paired-like homeobox 2b): involved in, IEP PMID:24286756
- Mmp2 (matrix metallopeptidase 2): involved in, IEP PMID:19685505
- Plau (plasminogen activator, urokinase): involved in, IEP PMID:22592543
- Acvr1b (activin A receptor type 1B): involved in, IEP PMID:22332899
- Agtr1a (angiotensin II receptor, type 1a): involved in, IEP PMID:18252761
- Oxt (oxytocin/neurophysin I prepropeptide): involved in, IEP PMID:16157794
- Nos2 (nitric oxide synthase 2): involved in, IEP PMID:12009427; IEA
- Bloc1s6 (biogenesis of lysosomal organelles complex 1 subunit 6): involved in, IEA
- Hsd17b3 (hydroxysteroid (17-beta) dehydrogenase 3): involved in, IEP PMID:18923565
- Pebp1 (phosphatidylethanolamine binding protein 1): involved in, IEP PMID:17963288
- Insr (insulin receptor): involved in, IEP PMID:17603294
- Kdm6b (lysine demethylase 6B): involved in, IEP PMID:23418092
- Cat (catalase): involved in, IEP PMID:9250541
- Pnmt (phenylethanolamine-N-methyltransferase): involved in, IEP PMID:19120122
- Rtn4 (reticulon 4): involved in, IEP PMID:18093178
- Dnmt1 (DNA methyltransferase 1): involved in, IEP PMID:23201423
- Ppargc1a (PPARG coactivator 1 alpha): involved in, IDA PMID:19273580; IEP PMID:20433743; IEP PMID:22982624
- Hsd3b1 (hydroxy-delta-5-steroid dehydrogenase, 3 beta- and steroid delta-isomerase 1): involved in, IEP PMID:18923565
- Nos1 (nitric oxide synthase 1): involved in, IEP PMID:19793134; IEA
- Cfl1 (cofilin 1): involved in, IEP PMID:26678157
- Pck1 (phosphoenolpyruvate carboxykinase 1): involved in, IEP PMID:16458327
- Fmr1 (fragile X messenger ribonucleoprotein 1): involved in, IEP PMID:11001622
- Oxct1 (3-oxoacid CoA transferase 1): involved in, IEP PMID:475
- Prkaa1 (protein kinase AMP-activated catalytic subunit alpha 1): involved in, IDA PMID:17253964
- Hspa8 (heat shock protein family A (Hsp70) member 8): involved in, IEP PMID:10606824
- Cd36l1 (CD36 molecule like 1): involved in, IEP PMID:17374701
- Cabin1 (calcineurin binding protein 1): involved in, IEP PMID:16266368
- Kl (Klotho): involved in, IEP PMID:22891896
- Txn1 (thioredoxin 1): involved in, IEP PMID:20601738
- Acvr2b (activin A receptor type 2B): involved in, IEP PMID:22332899
- Zeb1 (zinc finger E-box binding homeobox 1): involved in, IEP PMID:19366873
- Prkaa2 (protein kinase AMP-activated catalytic subunit alpha 2): involved in, IDA PMID:17253964
- Sult2a1 (sulfotransferase family 2A member 1): involved in, IEP PMID:15351727
- Igf1 (insulin-like growth factor 1): involved in, IEP PMID:19382144
- Ager (advanced glycosylation end product-specific receptor): involved in, IEP PMID:23285277
- Il1rn (interleukin 1 receptor antagonist): involved in, IEP PMID:22117073
- Tlr4 (toll-like receptor 4): involved in, IEP PMID:20007518; IEP PMID:20369365
- Alad (aminolevulinate dehydratase): involved in, IEP PMID:12171438
- Ccl2 (C-C motif chemokine ligand 2): involved in, IEP PMID:18797164

Genes annotated directly: acts upstream of or within, ISO (11):
- Slc25a25 (solute carrier family 25 member 25)
- Abcc9 (ATP binding cassette subfamily C member 9)
- Filip1l (filamin A interacting protein 1-like)
- Rnf170 (ring finger protein 170)
- Fkrp (fukutin related protein)
- Ostn (osteocrin)
- Col6a1 (collagen type VI alpha 1 chain)
- Atp1a3 (ATPase Na+/K+ transporting subunit alpha 3)
- Ark2n (arkadia (RNF111) N-terminal like PKA signaling regulator 2N)
- Smtnl1 (smoothelin-like 1)
- Anxa2 (annexin A2)

Genes annotated directly: involved in, ISS; ISO (4):
- Cry1 (cryptochrome circadian regulator 1)
- Cry2 (cryptochrome circadian regulator 2)
- Gcg (glucagon)
- Il6 (interleukin 6)

Further genes annotated to more specific terms (61):
- Got2 (glutamic-oxaloacetic transaminase 2)
- Musk (muscle associated receptor tyrosine kinase)
- Akt2 (AKT serine/threonine kinase 2)
- Ar (androgen receptor)
- Mir27a (microRNA 27a)
- Abcg5 (ATP binding cassette subfamily G member 5)
- Il10ra (interleukin 10 receptor subunit alpha)
- Tns2 (tensin 2)
- Timp3 (TIMP metallopeptidase inhibitor 3)
- Itga2 (integrin subunit alpha 2)
- Srd5a1 (steroid 5 alpha-reductase 1)
- Slc38a2 (solute carrier family 38, member 2)
- Mir27b (microRNA 27b)
- Erbb2 (erb-b2 receptor tyrosine kinase 2)
- Opa1 (OPA1, mitochondrial dynamin like GTPase)
- Myog (myogenin)
- Capn3 (calpain 3)
- Nrg1 (neuregulin 1)
- Mfn2 (mitofusin 2)
- Slc3a2 (solute carrier family 3 member 2)
- Ryr1 (ryanodine receptor 1)
- Agt (angiotensinogen)
- Slc7a5 (solute carrier family 7 member 5)
- Akap5 (A-kinase anchoring protein 5)
- Myh4 (myosin heavy chain 4)
- Mir21 (microRNA 21)
- Mfn1 (mitofusin 1)
- Postn (periostin)
- Erbb4 (erb-b2 receptor tyrosine kinase 4)
- Myh2 (myosin heavy chain 2)
- Atp5pf (ATP synthase peripheral stalk subunit F6)
- Fis1 (fission, mitochondrial 1)
- Mir126a (microRNA 126a)
- Dag1 (dystroglycan 1)
- Prkn (parkin RBR E3 ubiquitin protein ligase)
- Mstn (myostatin)
- Ryr2 (ryanodine receptor 2)
- Adss1 (adenylosuccinate synthase 1)
- Nfatc1 (nuclear factor of activated T-cells 1)
- Mtfp1 (mitochondrial fission process 1)
- Adsl (adenylosuccinate lyase)
- Rbp4 (retinol binding protein 4)
- Fndc5 (fibronectin type III domain containing 5)
- Atp5f1a (ATP synthase F1 subunit alpha)
- Abcg8 (ATP binding cassette subfamily G member 8)
- Npc1l1 (NPC1 like intracellular cholesterol transporter 1)
- Adam17 (ADAM metallopeptidase domain 17)
- Si (sucrase-isomaltase)
- Grk2 (G protein-coupled receptor kinase 2)
- Itga5 (integrin subunit alpha 5)
- Metrnl (meteorin-like, glial cell differentiation regulator)
- Herc1 (HECT and RLD domain containing E3 ubiquitin protein ligase family member 1)
- Perm1 (PPARGC1 and ESRR induced regulator, muscle 1)
- Selenon (selenoprotein N)
- Mb (myoglobin)
- Tomm20 (translocase of outer mitochondrial membrane 20)
- Mir143 (microRNA 143)
- Akt1 (AKT serine/threonine kinase 1)
- Prkag3 (protein kinase AMP-activated non-catalytic subunit gamma 3)
- Mir762 (microRNA 762)
- Srl (sarcalumenin)
